fructose metabolic process
Candidozyma auris, Gene Ontology annotations

The chemical reactions and pathways involving fructose, the ketohexose arabino-2-hexulose. Fructose exists in a open chain form or as a ring compound. D-fructose is the sweetest of the sugars and is found free in a large number of fruits and honey.

Identifier: GO:0006000
Synonyms: fructose metabolism
Parent terms: is a hexose metabolic process
Aspect: biological process
Evidence codes: IEA electronic annotation

Genes annotated directly: acts upstream of or within, IEA (8):
B9J08_000114 B9J08_000954 B9J08_001374 B9J08_005300 CJI97_000119 CJI97_000973 CJI97_001230 CJI97_005384
